Organism: Homo sapiens
Source: ENCODE eCLIP, as collected in the RBP Gene Set Collection v1.0
Content: genes whose RNA carries reproducible eCLIP peaks of the protein in the named cell line

Bound RNAs (77):
HCG18, POLR2A, PARD3, ETV5, TVP23C, ATXN1, LINC03009, NKD1, ASMER1, DLEU1, FNDC3B, CLK2, NEAT1, CEMIP2, RHBG, CDK6, TGOLN2, PLD1, VMP1, APOB, SPTSSA, BRD2, SLC39A14, EGLN3, KDM5B,
TVP23C-CDRT4, FGL1, AK2, RELN, INTS13, BCL2L2, EML4, IGF1R, BCL2L2-PABPN1, SF3B1, CPSF6, LRMDA, GPC3, APOH, TNRC6A, NRIP1, ANKRD10, ANKRD10-IT1, CMIP, NME4, HNF4A, HNMT, HECTD1, ZCCHC7, RECQL5,
KCNQ1OT1, GGA1, VTRNA1-3, NPAS2, USP32, PRRC2B, TNFRSF10B, IER3, TMEM181, ARMH3, EIF4G1, DECR2, ACIN1, TKT, SNTB1, SLC38A2, PPM1D, VTRNA1-1, FN1, PTTG1IP, DCTN5, SNORD3B-1, ERI3, CNNM3, HNRNPA2B1,
RERE, SH3BP4

RNA-binding protein and cell line: XRCC6 HepG2
